# tricuspid atresia

Organism: Drosophila melanogaster
Source: Alliance of Genome Resources disease annotations
Evidence codes: IEA electronic annotation

A tricuspid valve disease characterized by a missing or abnormally developed tricuspid heart value at birth.

Associated genes (1):
- ush (u-shaped): implicated via orthology, IEA based on Zfpm2 (Mmu)

Identifier: DOID:0080169
Synonyms: Absent Right Atrioventricular Connection; tricuspid atresias; Tricuspid Valve Atresia; tricuspid valve atresias
Parent terms: is a tricuspid valve disease; is a congenital heart disease
